Organism: Rattus norvegicus
Source: Alliance of Genome Resources disease annotations
Evidence codes: IEP expression pattern

Associated genes (2):
- Crhr1 (corticotropin releasing hormone receptor 1): marker, IEP PMID:20096320
- Crhr2 (corticotropin releasing hormone receptor 2): marker, IEP PMID:20096320

Further genes annotated to more specific terms (16):
- Bdnf (brain-derived neurotrophic factor)
- Cldn1 (claudin 1)
- Efnb2 (ephrin B2)
- Ephb2 (Eph receptor B2)
- Fos (Fos proto-oncogene, AP-1 transcription factor subunit)
- Gdnf (glial cell derived neurotrophic factor)
- Htr3a (5-hydroxytryptamine receptor 3A)
- Htr7 (5-hydroxytryptamine receptor 7)
- Ikbkg (inhibitor of nuclear factor kappa B kinase regulatory subunit gamma)
- Il33 (interleukin 33)
- Mir21 (microRNA 21)
- Mlxipl (MLX interacting protein-like)
- Nos3 (nitric oxide synthase 3)
- Pdia3 (protein disulfide isomerase family A, member 3)
- Rnf43 (ring finger protein 43)
- Rpsa (ribosomal protein SA)

Disease: functional colonic disease
Chronic or recurrent colonic disorders without an identifiable structural or biochemical explanation. The widely recognized IRRITABLE BOWEL SYNDROME falls into this category.
Identifier: DOID:3877
Synonyms: functional colonic diseases
Parent terms: is a colonic disease
Child terms with annotated genes: irritable bowel syndrome (18)
